negative regulation of B cell proliferation
Mus musculus, Gene Ontology annotations

Any process that stops, prevents or reduces the rate or extent of B cell proliferation.

Identifier: GO:0030889
Synonyms: down regulation of B cell proliferation; down-regulation of B cell proliferation; downregulation of B cell proliferation; negative regulation of B lymphocyte proliferation; negative regulation of B-cell proliferation; negative regulation of B-lymphocyte proliferation
Parent terms: is a regulation of B cell proliferation; is a negative regulation of lymphocyte proliferation; is a negative regulation of B cell activation
Regulates: negatively regulates B cell proliferation
Aspect: biological process
Evidence codes: IBA biological aspect of ancestor; IDA direct assay; IEA electronic annotation; IMP mutant phenotype; ISO sequence orthology

Genes annotated directly (19):
- Tnfrsf13b (tumor necrosis factor receptor superfamily, member 13b): acts upstream of or within, IMP PMID:15240667 | involved in, IBA
- Rc3h1 (RING CCCH (C3H) domains 1): involved in, IMP PMID:18172933
- Pkn1 (protein kinase N1): acts upstream of or within, IMP PMID:23223530
- Casp3 (caspase 3): acts upstream of or within, IMP PMID:12970760
- Inpp5d (inositol polyphosphate-5-phosphatase D): acts upstream of or within, IMP PMID:10704460
- Btla (B and T lymphocyte associated): acts upstream of or within, IMP PMID:12796776
- Btk (Bruton agammaglobulinemia tyrosine kinase): acts upstream of or within, IMP PMID:7680896
- Tyrobp (TYRO protein tyrosine kinase binding protein): involved in, IMP PMID:21727189; IBA; IEA; ISO
- Cd300a (CD300A molecule): involved in, ISO
- Pawr (pro-apoptotic WT1 regulator): acts upstream of or within, IMP PMID:12970181
- Prdm1 (PR domain containing 1, with ZNF domain): acts upstream of or within, IDA PMID:18845144
- Atm (ataxia telangiectasia mutated): involved in, IEA; ISO
- Cdkn2a (cyclin dependent kinase inhibitor 2A): involved in, IMP PMID:15964995
- Cd24a (CD24a antigen): acts upstream of or within, IDA (negatively regulates B cell proliferation) PMID:8920854
- Ctla4 (cytotoxic T-lymphocyte-associated protein 4): involved in, ISO
- Il10 (interleukin 10): acts upstream of or within, ISO PMID:9184696
- Tnfrsf21 (tumor necrosis factor receptor superfamily, member 21): involved in, IMP PMID:12515813; IBA
- Lyn (Lyn proto-oncogene, Src family tyrosine kinase): involved in, IMP PMID:9252121
- Fcgr2b (Fc receptor, IgG, low affinity IIb): acts upstream of or within, IMP (negatively regulates B cell proliferation) PMID:12385742; IMP PMID:8552190
